GO term: thienylcyclohexylpiperidine binding
Species: Rattus norvegicus
Database: Gene Ontology annotations
Description: Binding to thienylcyclohexylpiperidine.
Identifier: GO:0016596
Parent terms: is a sulfur compound binding
Aspect: molecular function
Evidence codes: IMP mutant phenotype

Genes annotated directly (1):
- Cep104 (centrosomal protein 104): enables, IMP PMID:7488117
